# mmu-miR-532-5p

Organism: Mus musculus
Source: RegNetwork

Targets (239):
9330159F19Rik, Acbd5, Adam22, Adarb1, Adgrg5, Adm, Afm, Ahsg, AI593442, Akna, Alg9, Als2, Amigo3, Anks6, Ap3s1, Arid2, Arid5a, Arl6, Armh4, Asxl2, Atp2c1, Atp6v1g1, Atp8a1, Avl9, Bahcc1,
Bax, Bcas2, Bcl3, Bivm, Bmpr1a, Bmx, Cacna2d2, Cacnb4, Cadps, Camk2g, Camk2n1, Carmil3, Ccdc138, Ccdc160, Ccdc88a, Cd2ap, Chl1, Clpx, Cnga2, Cops2, Cpeb3, Cradd, Cript, Csf1, Ctdspl2,
Cxcl12, Cxxc4, Cycs, Cystm1, Dclk1, Dgkb, Dgkh, Dmd, Dnmt3a, Dot1l, Dtx4, Edar, Efl1, Egr3, Eif4a2, Elavl4, Elmo2, Elovl4, Epc1, Eya2, Fam168a, Fam169a, Fbxw2, Fcgbp, Fhip2a,
Fhit, Frs2, Fryl, Fxr1, Gabrg2, Garem1, Gas5, Gata3, Gfod1, Gm9949, Gml2, Gnas, Gng11, Gngt1, Gnrhr, Gpr37, Greb1, Haao, Hmgb3, Hnrnpdl, Hsf5, Hspa14, Il17rd, Il24, Il7,
Irf2bp2, Isx, Itgb6, Kazn, Kcnh2, Kdr, Kif4, Kir3dl1, Klhl32, Krt1, Ldb1, Leo1, Lingo2, Lpcat2b, Lrp6, Lrrc4, Lrrc41, Ly6c1, Ly6c2, Magel2, Map1b, Med1, Mex3c, Mindy2, Mllt3,
Mmp14, Mmp3, Mogat1, Mospd2, Ndp, Nectin3, Nherf1, Nr2f6, Nrn1l, Nsg2, Nup58, Odc1, Osbpl1a, Pafah1b1, Pak5, Papola, Papolg, Pced1a, Pdcd4, Pde6d, Pdhx, Pdik1l, Pdrg1, Pex7, Pid1,
Plagl2, Plin2, Pls3, Ppp1r3c, Prl7c1, Prpf4b, Pten, Ptp4a3, Ptprg, Ptprj, Ptprr, Pwwp2a, Pygo1, Rab11a, Rasl11a, Rassf5, Raver2, Rbbp7, Rbfox2, Rbm25, Rc3h2, Rcor1, Rerg, Rgs19, Rhbdd1,
Rps3, Scn1a, Sestd1, Sh3bgrl, Sit1, Slamf8, Slc10a6, Slc25a11, Slc35h1, Slc41a2, Slitrk1, Smarcc1, Smcr8, Snx16, Socs7, Speer4a1, Speer4d, Spp2, Sprr2a1, Srrm2, Stxbp5, Sulf1, Sybu, Syn2, Tab3,
Tada1, Tdrd9, Tenm4, Tgtp1, Thra, Tlk1, Tmem98, Tmub2, Tnmd, Tpk1, Trim2, Trim46, Trim8, Ttl, Ttn, Txnl4a, Ubap2l, Ube2e1, Ubl3, Ubtd2, Ubxn7, Ugcg, Uso1, Vamp1, Vcp,
Vdac3, Vma22, Vps53, Washc4, Xkr7, Yipf6, Zc3h12a, Zdhhc16, Zdhhc6, Zfp120, Zfp608, Zfp677, Zmynd11, Zpbp2
